Organism: Mus musculus
Source: Rat Genome Database disease ontology annotations
Evidence codes: IAGP association of genotype and phenotype; ISO sequence orthology

Genes annotated directly (1):
- Mitf (melanogenesis associated transcription factor): IAGP from MouseDO; ISO from CTD; ISO from OMIM; 1 more

Disease: Tietz syndrome
A syndrome that is characterized by congenital profound bilateral sensorineural hearing loss and generalized albino-like hypopigmentation of skin, eyes and hair that has material basis in mutation in the MITF gene on chromosome 3p13.
Identifier: DOID:0090002
Synonyms: albinism and complete nerve deafness; albinism-deafness of Tietz; hypopigmentation-deafness of Tietz; TADS; Tietz albinism-deafness syndrome
Parent terms: is a oculocutaneous albinism; is a autosomal dominant disease; is a syndrome; is a Deafness
